MP:0003858 enhanced coordination
Mus musculus, Enrichr library MGI Mammalian Phenotype 2017

Set type: genes associated with a phenotype

Genes (24):
Abca2, Adra1d, Arl6ip5, Arx, Atp1a3, Camk2a, Cd44, Chrnb2, Drd4, Elovl6, Foxs1, Galnt14, Gpr37l1, Htr7, Htt, Ifitm1, Ilkap, Lpar5, Lrrk2, Nlgn3, Nos1, Senp1, Smn1, Vapb
